Organism: Drosophila melanogaster
Source: TFLink, small-scale evidence

Targets (2):
- Fer1HCH (Ferritin 1 heavy chain homologue): electrophoretic mobility shift assay [REDfly]; chromatin immunoprecipitation assay,electrophoretic mobility shift assay [GTRD,REDfly]; PMID 20965965, 16973896, 27924024; electrophoretic mobility shift assay [REDfly]; chromatin immunoprecipitation assay,electrophoretic mobility shift assay [GTRD,REDfly]; PMID 20965965, 16973896, 27924024
- MtnD (Metallothionein D): chromatin immunoprecipitation assay,electrophoretic mobility shift assay [GTRD,REDfly]; electrophoretic mobility shift assay [REDfly]; PMID 20965965, 27924024, 21870250

Transcription factor: MTF-1 (Metal response element-binding Transcription Factor-1)
